Organism: Homo sapiens
Source: CellMarker 2.0
Tissue: Olfactory neuroepithelium
Condition: normal

Marker genes (4):
- CD3D (CD3 delta subunit of T-cell receptor complex): experiment (PMID 32066986)
- CD3E (CD3 epsilon subunit of T-cell receptor complex): experiment (PMID 32066986)
- CD4 (CD4 molecule): experiment (PMID 32066986)
- IL7R (interleukin 7 receptor): experiment (PMID 32066986)

Cell type: CD4+ T cell, Olfactory neuroepithelium
Cell Ontology: CL:0000624
Papers: Single cell analysis of olfactory neurogenesis and differentiation in adult humans. Nature neuroscience 2020 (PMID 32066986)
